Organism: Homo sapiens
Source: Probes & Drugs

Targets (8):
- NGFG: cellular pActivity 5.7
- ST14 (ST14 transmembrane serine protease matriptase): biochemical pActivity 5.7
- KLK14 (kallikrein related peptidase 14): cellular pActivity 6.4
- KLKB1 (kallikrein B1): cellular pActivity 6.4
- F10 (coagulation factor X): cellular pActivity 5.4
- KLK8 (kallikrein related peptidase 8): cellular pActivity 7.5
- KLK5 (kallikrein related peptidase 5): covalent; biochemical pActivity 8.3; cellular pActivity 8.3
- F2 (coagulation factor II, thrombin): cellular pActivity 4.7

Compound: PD170546
